microRNA set: Highly expressed in Small airway epithelial cell
Species: Rattus norvegicus
Database: miEAA, Cellular miRNAome Highly expressed mature

microRNAs (13):
- rno-let-7c-5p
- rno-let-7f-5p
- rno-miR-100-5p
- rno-miR-10a-5p
- rno-miR-181a-5p
- rno-miR-205
- rno-miR-21-5p
- rno-miR-22-3p
- rno-miR-27a-3p
- rno-miR-30d-5p
- rno-miR-31a-5p
- rno-miR-92a-3p
- rno-miR-99b-5p
